Organism: Gallus gallus
Source: Gene Ontology annotations
Aspect: biological process
Evidence codes: IBA biological aspect of ancestor; IEA electronic annotation

Genes annotated directly (6):
- CCDC36 (coiled-coil domain containing 36): involved in, IEA; IBA
- HORMAD1 (HORMA domain containing 1): involved in, IEA
- MEI4: involved in, IEA; IBA
- MRE11 (MRE11 homolog, double strand break repair nuclease): involved in, IBA
- REC114 (REC114 meiotic recombination protein): involved in, IEA
- SPO11 (SPO11, initiator of meiotic double stranded breaks): involved in, IEA; IBA

GO term: meiotic DNA double-strand break formation
The cell cycle process in which double-strand breaks are generated at defined hotspots throughout the genome during meiosis I. This results in the initiation of meiotic recombination.
Identifier: GO:0042138
Parent terms: is a DNA metabolic process; is a meiosis I cell cycle process
